Gene set: PMC6428271-pone.0213813.s007.xlsx-LPS anti-IL-10 Significant PPIs-node1 IRF6
Species: Homo sapiens
Database: Enrichr library Rummagene transcription factors
Study: PMC6428271
Set type: gene sets mined from supplementary tables of open-access papers
Resource: https://rummagene.com/

Genes (101):
H2BC13, AHSG, RPL7A, YWHAB, TPI1, ANXA2, HSPB1, ANXA6, PSMD3, RPL4, CCT6A, HNRNPA3, RPS3A, RPL7, MTPN, FABP5, SYNCRIP, APOA1, HSPA8, HSPA9, TUBA1B, PCBP1, HSPD1, ACTB, HMGB1,
S100A6, TUBA4A, H3C13, RPL23, NME2P1, PRDX1, TUBB4B, ATP5F1A, RPS18, PGAM4, ANP32B, A2M, GDI2, RPL28, RPS28, SOD1, HSPE1, PRDX6, NUCLEOLIN, SNRPE, RPL27, HNRNPF, HSP90AA1, ACTN4, TXN,
HP1BP3, TKT, ANXA2P2, GAPDH, HSP90AA4P, RPL15, ATP5F1B, HAT1, SRM, PGD, FABP5P3, CAP1, TMSB4X, CFL1, H1-4, S100A4, CALR, RPL23A, RPL9, CCT8, CAPG, H3C14, H2AZ2, NME1-NME2, HSPA5,
RPS19, PPIB, RPL10A, NME2, YWHAE, P4HB, TUBB, RNH1, RPL34, RPL14, GSTO1, TF, SLC25A5, GPI, EIF2S1, PGK1, CAPZA1, CLIC1, PGAM1, H3C15, RPS3, XRCC5, YWHAG, PDIA6, ACTC1,
SFPQ
